neuropeptide receptor activity
Gallus gallus, Gene Ontology annotations

Combining with a neuropeptide to initiate a change in cell activity.

Identifier: GO:0008188
Parent terms: is a G protein-coupled peptide receptor activity
Child terms with annotated genes: neuromedin U receptor activity (2); bombesin receptor activity (2); galanin receptor activity (7); corticotropin receptor activity (5); beta-endorphin receptor activity (1); neuropeptide Y receptor activity (13); somatostatin receptor activity (5); tachykinin receptor activity (3); G protein-coupled neurotensin receptor activity (1); L-DOPA receptor activity (1)
Aspect: molecular function
Evidence codes: IBA biological aspect of ancestor; IDA direct assay; IEA electronic annotation

Genes annotated directly (2):
- NMUR1 (neuromedin U receptor 1): enables, IBA; IEA
- NMUR2 (neuromedin U receptor 2): enables, IDA PMID:29288685; IBA; IEA

Genes annotated directly: enables, IEA (11):
- GPR139 (G protein-coupled receptor 139)
- NPFFR2 (neuropeptide FF receptor 2)
- NPY2R (neuropeptide Y receptor Y2)
- NPBWR2 (neuropeptides B and W receptor 2)
- GPR37 (G protein-coupled receptor 37)
- NPBWR1 (neuropeptides B and W receptor 1)
- GPR171 (G protein-coupled receptor 171)
- LOC121106457 (P2Y purinoceptor 1-like)
- NPFFR1 (neuropeptide FF receptor 1)
- NPY1R (neuropeptide Y receptor Y1)
- NPSR1 (neuropeptide S receptor 1)

Genes annotated directly: enables, IBA (5):
- NPY7R (neuropeptide Y receptor Y7)
- CCKBR (cholecystokinin B receptor)
- BRS3 (bombesin receptor subtype 3)
- GPR83L (G protein-coupled receptor 83)
- PRLHR (prolactin releasing hormone receptor)

Further genes annotated to more specific terms (32):
MC2R SSTR3 SSTR2 GALR2 NPY5R MC5R NTSR1 MC4R GAL MC1R CYSLTR1 GPR143 SSTR1 CYSLTR2 NPY6R TACR3 SSTR4 LOC100859173 TACR2 PRLHRL SSTR5 PRLHR2 MC3R GALR3 PROKR1
TACR1 GALR1 NPY4R2 OPRM1 GPR83 GALR1L NMBR
